# T cell, Brain, Pituitary neuroendocrine tumor

Organism: Homo sapiens
Source: CellMarker 2.0
Tissue: Brain
Condition: Pituitary neuroendocrine tumor

Marker genes (2):
- CD3D (CD3 delta subunit of T-cell receptor complex): experiment (PMID 33908609)
- PTPRC (protein tyrosine phosphatase receptor type C): experiment (PMID 33908609)

Cell Ontology: CL:0000084
Papers: Single-cell transcriptome and genome analyses of pituitary neuroendocrine tumors. Neuro-oncology 2021 (PMID 33908609)
